Phenotype: abnormal tendon collagen fibril morphology
Species: Rattus norvegicus
Database: Rat Genome Database, Mammalian Phenotype annotations
Description: any structural anomaly of the connective tissue bundles in the extracellular matrix of tendon tissue that are composed of collagen, and play a role in tissue strength and elasticity
Identifier: MP:0011643
Parent terms: is a abnormal tendon morphology

Genes whose perturbation gives this phenotype (1):
- Mkx (mohawk homeobox): PMID:27370800
